regulation of acrosome reaction
Mus musculus, Gene Ontology annotations

Any process that modulates the frequency, rate or extent of the acrosome reaction.

Identifier: GO:0060046
Parent terms: is a regulation of reproductive process
Regulates: regulates acrosome reaction
Child terms with annotated genes: negative regulation of acrosome reaction (1); positive regulation of acrosome reaction (10)
Aspect: biological process
Evidence codes: IDA direct assay; IEA electronic annotation; IMP mutant phenotype; ISO sequence orthology

Genes annotated directly (5):
- B4galt1 (UDP-Gal:betaGlcNAc beta 1,4- galactosyltransferase, polypeptide 1): acts upstream of or within, IMP (regulates acrosome reaction) PMID:9374408
- Crisp4 (cysteine-rich secretory protein 4): acts upstream of or within, IMP (occurs in sperm) PMID:21482758
- Hvcn1 (hydrogen voltage-gated channel 1): involved in, IEA; ISO
- Pkdrej (polycystin (PKD) family receptor for egg jelly): acts upstream of or within, IMP PMID:18562295
- Spink1 (serine peptidase inhibitor, Kazal type 1): acts upstream of or within, IDA (regulates acrosome reaction) PMID:22228629

Further genes annotated to more specific terms (11):
Cacna1h, Ccdc87, Fam170b, Glra1, Iqcf1, Pla2g10, Plb1, Plcb1, Prss37, Spink13, Zp3
